Organism: Rattus norvegicus
Source: Gene Ontology annotations
Aspect: molecular function
Evidence codes: IBA biological aspect of ancestor; IEA electronic annotation; ISO sequence orthology; ISS sequence or structural similarity

Genes annotated directly (7):
- Sart3 (spliceosome associated factor 3, U4/U6 recycling protein): enables, ISO
- Tut1 (terminal uridylyl transferase 1, U6 snRNA-specific): enables, ISS; IEA; ISO
- Prpf4 (pre-mRNA splicing tri-snRNP complex factor PRPF4): enables, IBA
- Ddx39b (DExD-box helicase 39B): enables, ISO
- Larp7 (La ribonucleoprotein 7, transcriptional regulator): enables, ISS; IEA; ISO
- Rbm22 (RNA binding motif protein 22): enables, ISS; IBA; IEA; ISO
- Eif5a (eukaryotic translation initiation factor 5A): enables, ISO

Genes annotated directly: enables, IEA (33):
LOC120093498, LOC120093500, LOC120093502, LOC120094042, LOC120094539, LOC120094544, LOC120094965, LOC120095799, LOC120096084, LOC120096086, LOC120096437, LOC120096855, LOC120097288, LOC120097634, LOC120097640, LOC120098027, LOC120098028, LOC120099547, LOC120100112, LOC120100498, LOC120101125, LOC120101127, LOC120102121, LOC120102126, LOC120102774,
LOC120103369, LOC120103370, LOC120103371, LOC120103373, Prpf8, Rnu4-1, Rnu4-2, U4

Shown not to apply (1):
- Sart3 : enables, ISO

Further genes annotated to more specific terms (2):
Lsm3, Mettl16

GO term: U6 snRNA binding
Binding to a U6 small nuclear RNA (U6 snRNA).
Identifier: GO:0017070
Parent terms: is a snRNA binding
Child terms with annotated genes: U6 snRNA 3'-end binding (2)
